positive regulation of clathrin-dependent endocytosis
Macaca mulatta, Gene Ontology annotations

Any process that activates or increases the frequency, rate or extent of clathrin-mediated endocytosis.

Identifier: GO:2000370
Synonyms: positive regulation of clathrin coated pit-dependent endocytosis; positive regulation of clathrin-mediated endocytosis
Parent terms: is a positive regulation of receptor-mediated endocytosis; is a regulation of clathrin-dependent endocytosis
Regulates: positively regulates clathrin-dependent endocytosis
Aspect: biological process
Evidence codes: IEA electronic annotation

Genes annotated directly (2):
- DAB2 (DAB adaptor protein 2): involved in, IEA
- DGKD (diacylglycerol kinase delta): involved in, IEA
